Disease: Plasmodium falciparum malaria
Species: Danio rerio
Database: Alliance of Genome Resources disease annotations
Description: A malaria described as a severe form of the disease caused by a parasite Plasmodium falciparum, which is marked by irrregular recurrence of paroxysms and prolonged or continuous fever.
Identifier: DOID:14067
Synonyms: falciparum malaria; malaria fever, subtertian; malignant tertian fever
Parent terms: is a malaria
Evidence codes: IEA electronic annotation

Associated genes (26):
- tnfa (tumor necrosis factor a (TNF superfamily, member 2)): marker via orthology, IEA based on TNF (Hsa)
- mhc2dgb (major histocompatibility complex class II DGB gene): implicated via orthology, IEA based on HLA-DQB1 (Hsa)
- ccl35.2 (chemokine (C-C motif) ligand 35, duplicate 2): marker via orthology, IEA based on CCL4 (Hsa)
- cast (calpastatin): marker via orthology, IEA based on CAST (Hsa)
- hbl2 (hexose-binding lectin 2): implicated via orthology, IEA based on MBL2 (Hsa)
- hbl4 (hexose-binding lectin 4): implicated via orthology, IEA based on MBL2 (Hsa)
- gbgt1l9 (globoside alpha-1,3-N-acetylgalactosaminyltransferase 1, like 9): implicated via orthology, IEA based on ABO (Hsa)
- hbl1 (hexose-binding lectin 1): implicated via orthology, IEA based on MBL2 (Hsa)
- mhc2dab (major histocompatibility complex class II DAB gene): implicated via orthology, IEA based on HLA-DQB1 (Hsa)
- ccl35.1 (chemokine (C-C motif) ligand 35, duplicate 1): marker via orthology, IEA based on CCL4 (Hsa)
- il10 (interleukin 10): marker via orthology, IEA based on IL10 (Hsa)
- il13 (interleukin 13): marker via orthology, IEA based on IL13 (Hsa)
- mbl2 (mannose binding lectin 2): implicated via orthology, IEA based on MBL2 (Hsa)
- gstp1.2 (glutathione S-transferase pi 1.2): implicated via orthology, IEA based on GSTP1 (Hsa)
- tnfb (tumor necrosis factor b (TNF superfamily, member 2)): marker via orthology, IEA based on TNF (Hsa)
- si:zfos-411a11.2 (si:zfos-411a11.2): implicated via orthology, IEA based on CYP2C19 (Hsa)
- g6pd (glucose-6-phosphate dehydrogenase): implicated via orthology, IEA based on G6PD (Hsa)
- mhc2d8.45b1 (major histocompatibility complex class II d8.45b1): implicated via orthology, IEA based on HLA-DQB1 (Hsa)
- gstp1.1 (glutathione S-transferase pi 1.1): implicated via orthology, IEA based on GSTP1 (Hsa)
- mhc2dbb (major histocompatibility complex class II DBB gene): implicated via orthology, IEA based on HLA-DQB1 (Hsa)
- cyp2y3 (cytochrome P450, family 2, subfamily Y, polypeptide 3): implicated via orthology, IEA based on CYP2C19 (Hsa)
- adamts13 (ADAM metallopeptidase with thrombospondin type 1 motif, 13): marker via orthology, IEA based on ADAMTS13 (Hsa)
- mhc2dcb (major histocompatibility complex class II DCB gene): implicated via orthology, IEA based on HLA-DQB1 (Hsa)
- gbgt1l1 (globoside alpha-1,3-N-acetylgalactosaminyltransferase 1, like 1): implicated via orthology, IEA based on ABO (Hsa)
- mir146a (microRNA 146a): implicated via orthology, IEA based on MIR146A (Hsa)
- hp (haptoglobin): implicated via orthology, IEA based on HP (Hsa)
